# GTP biosynthetic process

Organism: Canis lupus familiaris
Source: Gene Ontology annotations
Aspect: biological process
Evidence codes: IBA biological aspect of ancestor; IEA electronic annotation; ISS sequence or structural similarity

The chemical reactions and pathways resulting in the formation of GTP, guanosine triphosphate.

Genes annotated directly (2):
- NME2 (non-metastatic cells 2, protein (NM23B) expressed in): involved in, IEA; ISS
- IMPDH2 (inosine monophosphate dehydrogenase 2): involved in, IBA; IEA

Genes annotated directly: involved in, IEA (13):
- A0A8I3NY31
- A0A8I3PX73
- IMPDH1 (inosine monophosphate dehydrogenase 1)
- LOC102151128 (nucleoside diphosphate kinase, mitochondrial-like)
- LOC102155863 (nucleoside diphosphate kinase A-like)
- LOC102156116 (nucleoside diphosphate kinase A-like)
- LOC483943 (nucleoside diphosphate kinase A-like)
- NME1 (non-metastatic cells 1, protein (NM23A) expressed in)
- NME4 (NME/NM23 nucleoside diphosphate kinase 4)
- NME5 (NME/NM23 family member 5)
- NME6 (NME/NM23 nucleoside diphosphate kinase 6)
- NME7 (NME/NM23 family member 7)
- NME9 (NME/NM23 family member 9)

Identifier: GO:0006183
Synonyms: GTP anabolism; GTP biosynthesis; GTP formation; GTP synthesis
Parent terms: is a nucleoside triphosphate biosynthetic process; is a purine ribonucleotide biosynthetic process; is a purine ribonucleoside triphosphate biosynthetic process; is a GTP metabolic process
